Organism: Candida albicans SC5314
Source: Gene Ontology annotations
Aspect: molecular function
Evidence codes: IBA biological aspect of ancestor; IEA electronic annotation

Genes annotated directly (5):
- ADE12 (adenylosuccinate synthase): enables, IEA
- APT1 (adenine phosphoribosyltransferase): enables, IBA
- ACS1 (acetate--CoA ligase 1): enables, IEA
- ACS2 (acetate--CoA ligase): enables, IEA
- SNF4 (AMP-activated serine/threonine-protein kinase regulatory subunit): enables, IEA; IBA

GO term: AMP binding
Binding to AMP, adenosine monophosphate.
Identifier: GO:0016208
Parent terms: is a adenyl ribonucleotide binding; is a anion binding; is a cation binding
